# uterine corpus sarcoma

Organism: Xenopus tropicalis
Source: Alliance of Genome Resources disease annotations
Evidence codes: IEA electronic annotation

An uterine corpus cancer that is located in the muscles of the uterus or located in other tissues that support the uterus.

Associated genes (1):
- tes (testin LIM domain protein): implicated via orthology, IEA based on TES (Hsa)

Identifier: DOID:5165
Synonyms: sarcoma of corpus uteri; sarcoma of uterus; uterine sarcoma
Parent terms: is a sarcoma; is a uterine corpus cancer
